Organism: Homo sapiens
Source: Enrichr library Rare Diseases AutoRIF ARCHS4 Predictions
Set type: genes associated with a disease
Resource: https://amp.pharm.mssm.edu/geneshot/

Genes (200):
AHSG, DMTN, RPL28, PIEZO1, PACSIN2, ANP32B, GNB2, SCARB1, HCN2, PIP5K1C, BAX, PPP6R2, ERF, BSG, NUCB1, SF3A2, FBRSL1, KCNC3, PPP1R9B, CTDSP1, IRAK1, MGRN1, APH1A, COASY, H1-10,
KCNAB2, GAS7, CAMKK2, INF2, PPP6R1, PRKAR1B, TAOK2, HNRNPL, TMEM94, ATG9A, PCYT2, TM9SF4, IGFBP1, ARF3, PRKCSH, DGKZ, PANX2, USP5, SEPTIN9, CYBA, PI4KA, SLC17A9, IRF2BP1, MAFG, CLASRP,
ISY1-RAB43, GSK3A, PTPRU, PTPA, MINK1, MACROH2A1, SLC25A23, SYNGR1, ATP6V0C, RUSF1, PRPF19, HDGF, NACC1, AP3D1, GJD3, DNAJB2, ADRA2C, ZNF865, DCAF15, DNAJC5, ITPK1, RAB5C, RAB35, MED25, NOMO2,
FUS, BCL2L1, U2AF2, CNOT3, TRAF7, PRKACA, PCBP1, ASPNAT, MTSS2, PLEKHM2, NECTIN2, GYPC, SLC66A2, SIRPA, ARL8A, GANAB, CAPNS1, MAZ, CLCN7, ARFGAP1, GNB1, GIT1, SMARCD2, CDC34, NOMO1,
ABCA2, ARHGEF2, HLF, NCDN, NELFB, HBB, EPOP, TRIM28, BCL2L2, ABCC1, UPF1, ACIN1, TGFB1, USF2, KAT2A, ATXN7L3, DUSP9, PBX2, BAG6, HIRA, GRAMD1A, PRRC2A, EIF3C, MOGS, PTBP1,
ANAPC2, SART1, UBE2M, CARM1, INTS1, NCOR2, GRINA, RALY, ZNF787, MBOAT7, RAVER1, AKT1, DDX54, ULK1, ATN1, H1-0, BPIFB2, FBRS, LSM14B, SCAF1, CHMP4B, TALDO1, RBM42, HBA2, PRR12,
PPDPF, CPLX2, MLLT1, FBXL19, TSC22D4, SLC2A4RG, ABCD1, CALM3, NHERF1, CTDNEP1, UBQLN4, CENPB, ATXN2L, FKBP8, CLIP2, KHSRP, PIK3R2, MAP2K2, NOP9, BTBD2, ZNF777, LRP5, CIZ1, ELK1, HNRNPUL2,
SLC25A6, OGFR, DNM2, TMEM63B, FOXO4, STRN4, CLPTM1, KLF16, TKT, MAP3K11, RAB1B, ABR, AKT1S1, DLG4, CIC, REXO1, YPEL3, UBXN6, TFE3, DYNLL2, SBF1, HNRNPUL1, WBP2, CLSTN3, PPP3R1

Set: Transient erythroblastopenia of childhood
